# gastric tubular adenocarcinoma

Organism: Danio rerio
Source: Alliance of Genome Resources disease annotations
Evidence codes: IEA electronic annotation

Associated genes (2):
- gli1 (GLI family zinc finger 1): marker via orthology, IEA based on GLI1 (Hsa)
- smo (smoothened, frizzled class receptor): marker via orthology, IEA based on SMO (Hsa)

Identifier: DOID:6595
Synonyms: tubular adenocarcinoma of stomach
Parent terms: is a gastric adenocarcinoma; is a tubular adenocarcinoma
